Organism: Homo sapiens
Source: Enrichr library Virus-Host PPI P-HIPSTer 2020
Set type: human proteins that interact, or are predicted to interact, with a virus or viral protein
Resource: http://phipster.org/

Genes (20):
HBQ1, YWHAG, STAT1, ATM, YWHAQ, SRC, ARHGEF4, GRB2, YWHAH, APP, STAT3, BAG3, YWHAB, PPFIA4, YWHAZ, YWHAE, SFN, HBM, DNM1, NPM1

Set: Zika virus membrane glycoprotein precursor M (gene: flavivirus polyprotein)
